# Adrenal gland

Organism: Rattus norvegicus
Source: miEAA, Published expressed tissue mature

microRNAs (279):
rno-miR-299b-3p, rno-miR-539-5p, rno-miR-582-5p, rno-miR-103-3p, rno-miR-127-3p, rno-miR-664-2-5p, rno-miR-181c-5p, rno-miR-483-3p, rno-miR-214-3p, rno-miR-496-3p, rno-miR-541-3p, rno-miR-1949, rno-miR-374-5p, rno-miR-3593-3p, rno-miR-7a-5p, rno-miR-329-3p, rno-miR-133b-3p, rno-miR-16-5p, rno-miR-132-3p, rno-miR-96-5p, rno-miR-667-3p, rno-let-7a-5p, rno-miR-3588, rno-miR-466b-5p, rno-miR-351-5p,
rno-miR-384-5p, rno-miR-377-3p, rno-miR-361-5p, rno-miR-195-5p, rno-miR-21-5p, rno-miR-300-5p, rno-miR-1224, rno-miR-466b-3p, rno-miR-326-3p, rno-miR-20b-5p, rno-miR-347, rno-miR-17-5p, rno-miR-542-3p, rno-miR-20a-5p, rno-miR-196a-5p, rno-miR-455-3p, rno-miR-130a-3p, rno-miR-290, rno-miR-433-3p, rno-miR-193a-5p, rno-miR-30a-5p, rno-miR-30d-5p, rno-let-7a-1-3p, rno-miR-99b-5p, rno-miR-139-5p,
rno-miR-185-5p, rno-let-7i, rno-miR-126a-5p, rno-miR-369-5p, rno-miR-193a-3p, rno-miR-134-5p, rno-miR-324-5p, rno-miR-409a-5p, rno-miR-101a-3p, rno-miR-674-3p, rno-let-7d-3p, rno-miR-145-5p, rno-miR-18a-5p, rno-miR-199a-3p, rno-miR-382-3p, rno-miR-376a-3p, rno-miR-140-5p, rno-miR-322-5p, rno-miR-341, rno-miR-146a-5p, rno-miR-582-3p, rno-miR-19b-3p, rno-miR-379-5p, rno-miR-380-5p, rno-miR-702-3p,
rno-miR-487b-3p, rno-miR-129-1-3p, rno-miR-30e-3p, rno-miR-3573-3p, rno-miR-511-3p, rno-miR-129-5p, rno-miR-652-5p, rno-miR-26b-5p, rno-miR-672-5p, rno-miR-30b-3p, rno-miR-181b-5p, rno-miR-92a-3p, rno-miR-532-5p, rno-miR-409a-3p, rno-miR-107-3p, rno-miR-411-5p, rno-miR-142-5p, rno-miR-425-5p, rno-miR-10a-5p, rno-miR-222-3p, rno-miR-301a-3p, rno-let-7f-5p, rno-miR-221-3p, rno-miR-27a-3p, rno-miR-10b-5p,
rno-miR-154-3p, rno-miR-196c-3p, rno-miR-770-3p, rno-miR-3544, rno-miR-338-3p, rno-miR-423-5p, rno-miR-29b-3p, rno-miR-23a-3p, rno-miR-450a-5p, rno-miR-542-5p, rno-miR-7b, rno-miR-3085, rno-miR-345-5p, rno-miR-331-3p, rno-miR-30b-5p, rno-let-7d, rno-miR-144-3p, rno-miR-125a-3p, rno-miR-344a-3p, rno-miR-143-3p, rno-miR-652-3p, rno-miR-3558-3p, rno-miR-532-3p, rno-miR-33-5p, rno-miR-497-5p,
rno-miR-376a-5p, rno-miR-10b-3p, rno-miR-23b-3p, rno-miR-136-5p, rno-miR-298-5p, rno-miR-137-3p, rno-miR-340-5p, rno-miR-144-5p, rno-miR-296-5p, rno-miR-34a-3p, rno-let-7e, rno-miR-146b-5p, rno-miR-382-5p, rno-miR-99a-5p, rno-miR-484, rno-miR-127-5p, rno-miR-99b-3p, rno-miR-190a-5p, rno-miR-331-5p, rno-miR-130b-3p, rno-miR-664-3p, rno-miR-19a-3p, rno-miR-199a-5p, rno-miR-1249, rno-miR-410-3p,
rno-miR-218a-5p, rno-miR-138-5p, rno-miR-342-3p, rno-miR-24-2-5p, rno-miR-148b-3p, rno-miR-135b-5p, rno-miR-134-3p, rno-miR-135a-5p, rno-miR-98-5p, rno-miR-151-5p, rno-miR-2985, rno-miR-30c-1-3p, rno-miR-543-3p, rno-miR-352, rno-miR-872-5p, rno-miR-3584-5p, rno-miR-337-5p, rno-miR-191a-3p, rno-miR-466b-2-3p, rno-let-7b, rno-miR-299a-5p, rno-miR-33-3p, rno-miR-337-3p, rno-miR-376b-5p, rno-miR-30a-3p,
rno-miR-421-3p, rno-miR-3547, rno-miR-499-5p, rno-miR-34c-5p, rno-miR-29a-5p, rno-miR-758-3p, rno-miR-324-3p, rno-miR-378a-5p, rno-miR-1-3p, rno-miR-183-5p, rno-miR-211-3p, rno-miR-196c-5p, rno-miR-500-3p, rno-miR-219a-5p, rno-miR-322-3p, rno-let-7b-3p, rno-miR-22-3p, rno-miR-106b-5p, rno-miR-376c-3p, rno-miR-30e-5p, rno-miR-3549, rno-miR-379-3p, rno-miR-325-3p, rno-miR-376b-3p, rno-miR-125b-5p,
rno-miR-598-3p, rno-miR-29c-3p, rno-miR-186-5p, rno-miR-434-5p, rno-miR-378a-3p, rno-miR-30c-2-3p, rno-miR-27b-3p, rno-miR-101b-3p, rno-miR-328a-3p, rno-miR-505-3p, rno-miR-362-3p, rno-miR-181a-1-3p, rno-miR-340-3p, rno-miR-181d-5p, rno-miR-1188-3p, rno-miR-202-3p, rno-miR-431, rno-miR-24-3p, rno-miR-7a-1-3p, rno-miR-182, rno-miR-300-3p, rno-miR-370-3p, rno-miR-203a-3p, rno-miR-434-3p, rno-miR-495,
rno-miR-128-3p, rno-miR-323-3p, rno-miR-29c-5p, rno-miR-22-5p, rno-miR-210-3p, rno-let-7c-5p, rno-miR-451-5p, rno-miR-150-5p, rno-miR-485-5p, rno-miR-381-3p, rno-miR-494-3p, rno-miR-541-5p, rno-miR-3559-5p, rno-miR-224-5p, rno-miR-139-3p, rno-miR-34b-5p, rno-miR-29a-3p, rno-miR-192-5p, rno-miR-154-5p, rno-miR-125a-5p, rno-miR-93-5p, rno-miR-365-3p, rno-miR-25-3p, rno-miR-126a-3p, rno-miR-152-3p,
rno-miR-140-3p, rno-miR-212-3p, rno-miR-411-3p, rno-miR-181a-5p, rno-miR-153-3p, rno-miR-380-3p, rno-miR-142-3p, rno-miR-204-5p, rno-miR-34a-5p, rno-miR-194-5p, rno-miR-10a-3p, rno-miR-503-5p, rno-miR-30c-5p, rno-miR-335, rno-miR-362-5p, rno-miR-26a-5p, rno-miR-136-3p, rno-miR-223-3p, rno-miR-375-3p, rno-miR-129-2-3p, rno-miR-28-5p, rno-miR-100-5p, rno-miR-30d-3p, rno-miR-381-5p, rno-miR-433-5p,
rno-miR-15b-5p, rno-miR-369-3p, rno-miR-505-5p, rno-miR-320-3p
